GO term: negative regulation of amino acid metabolic process
Species: Rattus norvegicus
Database: Gene Ontology annotations
Description: Any process that stops, prevents, or reduces the frequency, rate or extent of the chemical reactions and pathways involving amino acid.
Identifier: GO:0045763
Synonyms: down regulation of amino acid metabolic process; down-regulation of amino acid metabolic process; downregulation of amino acid metabolic process; negative regulation of amino acid metabolism
Parent terms: is a regulation of amino acid metabolic process; is a negative regulation of metabolic process
Regulates: negatively regulates amino acid metabolic process
Child terms with annotated genes: negative regulation of arginine catabolic process (1); negative regulation of ornithine catabolic process (1); negative regulation of amino acid biosynthetic process (3)
Aspect: biological process
Evidence codes: IEA electronic annotation; ISO sequence orthology

Genes annotated directly (1):
- Bckdk (branched chain ketoacid dehydrogenase kinase): involved in, IEA; ISO

Further genes annotated to more specific terms (4):
- Oaz1 (ornithine decarboxylase antizyme 1)
- Atcay (ATCAY kinesin light chain interacting caytaxin)
- Atp2b4 (ATPase plasma membrane Ca2+ transporting 4)
- Gls (glutaminase)
